GO term: lipase inhibitor activity
Species: Homo sapiens
Database: Gene Ontology annotations
Description: Binds to and stops, prevents or reduces the activity of a lipase, an enzyme that catalyzes of the hydrolysis of a lipid.
Identifier: GO:0055102
Parent terms: is a enzyme inhibitor activity
Child terms with annotated genes: phospholipase inhibitor activity (13)
Aspect: molecular function
Evidence codes: IBA biological aspect of ancestor; IDA direct assay

Genes annotated directly (7):
- ANGPTL3 (angiopoietin like 3): enables, IDA (has input LPL) PMID:17110602; IDA (has input LPL; part of negative regulation of very-low-density lipoprotein particle remodeling; has input LPL; part of regulation of chylomicron remodeling) PMID:19542565
- ANGPTL4 (angiopoietin like 4): enables, IDA (has input LPL; part of negative regulation of very-low-density lipoprotein particle remodeling; has input LPL; part of regulation of chylomicron remodeling) PMID:19542565; IBA
- APOA2 (apolipoprotein A2): enables, IDA PMID:14967812
- APOC1 (apolipoprotein C1): enables, IDA PMID:15576844; IDA (has input LIPC) PMID:182536
- APOC2 (apolipoprotein C2): enables, IDA PMID:182536
- APOC3 (apolipoprotein C3): enables, IDA (has input LPL) PMID:11060345; IDA PMID:15576844; IDA PMID:182536; IDA PMID:18635818; 2 more
- FAF2 (Fas associated factor family member 2): enables, IDA PMID:23297223

Further genes annotated to more specific terms (11):
- ANXA1 (annexin A1)
- ANXA2 (annexin A2)
- ANXA2P2 (annexin A2 pseudogene 2)
- ANXA3 (annexin A3)
- ANXA4 (annexin A4)
- ANXA5 (annexin A5)
- ANXA8 (annexin A8)
- PDC (phosducin)
- PINLYP (phospholipase A2 inhibitor and LY6/PLAUR domain containing)
- PLA2R1 (phospholipase A2 receptor 1)
- SNCB (synuclein beta)
